macrophage apoptotic process
Canis lupus familiaris, Gene Ontology annotations

Any apoptotic process in a macrophage, a mononuclear phagocyte present in a variety of tissues.

Identifier: GO:0071888
Parent terms: is a inflammatory cell apoptotic process; is a myeloid cell apoptotic process; is a leukocyte apoptotic process
Aspect: biological process
Evidence codes: IEA electronic annotation

Genes annotated directly (1):
- PLEKHO2 (pleckstrin homology domain containing O2): involved in, IEA
